Organism: Homo sapiens
Source: Enrichr library Rummagene signatures
Set type: gene sets mined from supplementary tables of open-access papers
Resource: https://rummagene.com/

Labelled up (1224):
MED13L, BOLA1, ZBTB26, MRRF, AKR1A1, IMMT, TMA7B, BNIP1, ESM1, ABCF3, NUDT16, NIT2, PPIL6, USP16, HMGN5, GASK1B, SPICE1, TBC1D2, RHBDL1, RSPH1, GIN1, CCDC125, CAT, SARAF, MPG,
MIX23, BIRC2, TIMM23, PXK, JMJD8, NDUFAF1, ALAD, CLMN, GLCE, TTC32, DNAJC12, RBM43, AKAP5, ZKSCAN7, TOMM6, DHRS4L2, P4HTM, KIF27, APPL1, ICE2, PHPT1, GLUD2, NUDT12, FBXO36, SLC25A16,
PHKG2, ATOSA, RABL3, GPR75-ASB3, IL17RC, RUFY2, RARB, ZNF718, CCDC126, MTFMT, ZDHHC16, CFAP298, RNF170, BCCIP, USP17L5, PCBD2, PTGR2, PTRH1, ERCC1, FUCA1, RARS1, WDR31, ZFYVE1, GP2, SULT1A3,
TCEAL8, TCEA3, SFMBT1, AUP1, CCDC7, UBE3A, NPAS2, SHQ1, BEX4, TMA7, TRUB1, TCEAL3, SS18L2, PAGR1, BIK, PFKFB1, FYB2, KIAA0753, ECHS1, UPF3A, ASPSCR1, IQGAP2, CCDC18, SAMD15, CBY1,
COA8, CCDC170, RABL2B, STK36, MRPL54, DNAJC19, KIF13B, SOWAHA, ERG28, TADA2B, LMAN2L, ISY1-RAB43, AR, CIB1, BTF3, IFT140, WDR73, USP19, COMMD8, RTF1, CCDC24, GMPR2, NAA38, GKAP1, DPM2,
PRKAA2, VWA8, USP14, ERCC4, GPX1, TMED5, MED11, XPA, STYXL1, DNMBP, THOC7, UBXN11, ACADM, DNAJC27, RASA1, TMC5, GPN2, GATAD1, DCAF17, PHYHD1, NUDT16L1, LACTB2, PEX2, PPM1A, MAPKAPK3,
MRPL34, ISCA2, TAB3, NDUFA2, KDM4B, ZDHHC6, RUSF1, ZNF117, RRAGA, SLIRP, NGLY1, METTL25B, HHAT, WDR20, NDUFC1, WHAMM, UQCRC2, NUBP1, DNAL1, PCBD1, USP25, ZNF182, HYI, SNAP23, FAM110C,
CHMP5, GRHPR, AS3MT, PCSK4, DMAC2L, ELP2, BCKDHB, SOWAHC, CCAR1, FAM133A, HAUS4, CCNG2, IKZF5, GEMIN7, PCM1, KIF9, NHLRC3, HLCS, UROS, ZNF708, IKBKB, CETN3, TTC19, LIAS, VPS29,
IDUA, RAB2B, GALNT7, SMARCA2, CD46, NEK9, GOT1, WASHC2A, CFAP68, TNFSF10, VWA3A, SFXN5, SERPINA11, SLC25A45, HNMT, ANAPC16, RPL26L1, HOOK1, SREK1IP1, NRDE2, ZNF728, TMEM63C, TMEM219, DBT, TMEM126B,
RBKS, DGKD, MYSM1, RNF181, NSA2, SERHL2, CLK4, CDC50B, PTPRT, TBC1D12, UBXN6, ORAI3, ZFX, SLC12A8, RABEPK, PCP2, CAPN7, KATNBL1, AK3, SETSIP, TVP23C, SEC62, WBP1, FASTKD1, GALNT5,
TRIP11, SOAT1, TMEM25, NTN4, ZCWPW2, MTF2, ZNF326, COX7C, SLC22A4, SETD2, MTERF2, CDK7, RWDD2B, SNX1, DCTN6, ARHGDIB, CYB5A, LSM3, APOOL, POLR2M, MIOS, ZNF90, CNTRL, MLH3, TECPR2,
OXSM, SULT1A1, ARL6, ACY1, TRNT1, ZNF716, CEP70, PPP1R36, TNK1, PUS10, ANK3, APEH, MMAB, PSMD10, MPPE1, EDF1, GTF2F1, INIP, IFT54, ACP1, MCMDC2, LMNTD2, RAD50, PIGH, LCA5L,
RPL36, RPL26, TDRD5, TEX264, TTLL5, TOM1L2, RSRC2, FXR1, EARS2, ZNF518A, ACP5, VPS37A, SRSF5, REEP6, ZSWIM7, GEMIN6, POLR3E, ITPR2, GTPBP10, ANP32D, PIGV, PLK2, CARF, FAM47C, MAPDA,
SERP1, HPS4, ZNF595, LRRC46, CCDC160, FMO5, ZNF32, CAPN8, DMAC1, WARS2, SPAG17, GATM, USP17L3, PBLD, ZFYVE19, MCCC1, UBA5, SNAPC2, ABHD14A, TMF1, SLC25A12, DOLK, TRUB2, MOSMO, HOOK2,
SMIM19, CIPC, FOXA1, CACNA1D, UQCRC1, GGA1, TMEM41B, TGOLN2, IQCK, NSMCE1, PIGQ, ZNF410, NCKAP5, MUC1, DHRS4, TMEM144, HACL1, FAM114A1, PFDN1, ARHGEF38, PCGF5, SYF2, ARPP19, WBP4, SLC25A29,
YPEL2, MAGI1, SERPINI1, NFATC2IP, CHPT1, LEAP2, OXNAD1, ZMPSTE24, NEIL1, LDLRAD1, CDON, WDR19, OSBPL1A, IFT74, WDR11, MYNN, HEMK1, DPY30, MAP3K13, SPA17, RNASEH2B, TSPAN1, COBL, DIO1, USP17L24,
GNG5, TMEM120A, DTWD2, TTC8, AFAP1L1, ZNF732, OGFOD2, CREB3, SENP2, USP17L7, NOL8, WDR90, PPP1R3B, ZC3H14, ECI2, MRPL35, ZBTB42, PLGRKT, TMEM69, CADM4, SLC37A2, DNAI4, GAMT, PIGT, ABAT,
EXOSC1, RCOR3, PPP4R2, FDX1, MARK3, ERI2, IFT57, SPART, KLHL9, MRPL33, DYNLRB2, ATRAID, SLC44A3, ZNF25, MTHFS, PIGB, DNAJB12, MR1, COX5B, ZNF688, HEXIM1, TRAM1L1, CDK17, GLT8D1, ACYP2,
INO80B, DRC9, FANCF, CREBZF, DOK1, LDLRAD3, EDEM2, ECH1, ALDH6A1, RPL15, OMA1, ETNK1, EIF4E3, SLC24A1, USP17L13, CIAO2A, ETAA1, MST1L, FAM228B, EPHX2, PIK3C2A, GOLGA1, EXOC6, PRR15, PIGBOS1,
COX15, SAR1B, OTUD6A, ATP7B, CYB561D2, CABCOCO1, ARHGAP18, OFD1, LZTFL1, SCUBE2, CLDN12, FAM47B, DNAAF11, MYCBP, IQCH, CMYA5, ZNF846, JDP2, CYBRD1, SYNC, SLC7A4, ZNF638, NDUFB4, APTX, FAM47A,
PIP5KL1, SETMAR, PMPCB, LMF1, KLHDC1, TIMM9, VPS37C, AARD, PEBP1, ANKRD13C, BMI1, TRIM45, PPCS, AGBL2, TPRKB, MCEE, NAT2, SAXO6, ZFP14, IDH1, IFT88, NOXA1, PDHX, UBR7, CFAP92,
KCTD1, DYNC1I2, SYTL2, DTD2, TMEM203, AZGP1, FBXO27, INSR, JKAMP, N4BP2L2, VWA2, SUCLG2, BTD, RPA3, IMP3, POLI, RETSAT, HSCB, TRIM66, SULT1A4, TYW3, MTFR1L, VEZT, NOSTRIN, EXOSC3,
MAGOHB, COX6A1, SET, NEDD1, PIGZ, ATPAF1, STX17, TTC39C, MRPS34, SIDT1, GOLGA5, AGAP1, DUSP11, TMEM107, SGSH, ABITRAM, FAM161B, WFDC2, UBA3, PPIF, D2HGDH, USP13, VAMP8, SS18, NUDT6,
DGLUCY, NMRAL1, APH1B, TMEM126A, CA12, ST8SIA6, SMIM7, SIN3A, AKAP9, ATG16L1, LRSAM1, ULK4, PDE6B, FAM111A, CCDC124, UBTD1, DTWD1, ITGAM, GJC3, LRRC4B, SPCS1, METTL15, PIGX, ESRRG, UBXN10,
OSCP1, GOLGB1, LARP7, CIRSR, USP17L21, C5, TRMT10B, ACSM1, NDUFB5, BNIP3L, MLPH, MORN1, SPG11, SIX5, ALG2, RFT1, NEK4, TST, SIL1, SPAG1, CABYR, NECAB3, RHOT1, ZCCHC9, SCP2,
EIPR1, TVP23B, TRAF2, PDE8A, HDHD2, PSD4, ALPK1, SEPSECS, ZFAND6, EFCAB7, IFT22, SNAP29, YPEL5, ANKAR, SPATA4, RAD18, TRAPPC3, SLC49A3, HYKK, SRSF11, SPATA17, INO80E, USP17L20, GIGYF2, NEK5,
ZNF605, CYP20A1, RABL2A, SCAF11, DHRS4L1, VTI1B, SNW1, TRIAP1, TMED3, RBM25, CPT2, ZNF235, GPR160, ABHD10, NR2F2, ENDOG, MRPL3, UPRT, TNFSF13, KIAA0586, BTG2, ANTKMT, USP17L28, MRPL16, SWSAP1,
COMMD3-BMI1, FAM149B1, FBP1, TVP23C-CDRT4, CBR4, TOR2A, ALKBH1, TMEM218, GSTO2, PPIG, MIMS1, NEBL, METTL21A, COPS2, ERP29, PSMD6, HSBP1L1, NCEH1, TMEM87A, CCP110, ELMOD3, RSL24D1, KLHDC2, FUNDC1, TMEM151A,
CLPX, THG1L, FAHD1, ZNF689, SLC35A1, ARID4A, CDC37L1, ABHD3, IFT38, RPF1, NUCB2, USP17L18, EXD2, CRBN, PAOX, ZNF618, TM2D1, GSDMD, SNX25, STRADB, UBXN8, MTUS1, ASAH1, GDE1, LRRC27,
CEP78, FGD3, TMEM167B, ANG, MTHFR, PDCL, CCDC71, YBEY, ANKS3, USP8, ZNF189, FAM47DP, GALNT18, DRAM2, REL, WDSUB1, SYPL1, VPS8, RHOC, DNAI7, FKBP2, ADPGK, LIMD1, MANSC1, ZNF516,
DNAJC16, NDUFV2, EFCAB6, SPSB3, IL6ST, CSNK1G1, ZNF484, TARBP2, AGTRAP, CPEB2, ARPC5L, HAT1, ZSWIM8, SH3RF1, RPP14, USP33, HPN, ECT2L, USP17L6P, TYW5, EMC4, NKX2-4, USP53, REPS2, LRIG1,
MLH1, ZNF878, H2BC18, NPRL2, EPB41L4A, ZNF45, CCDC15, TXNDC11, BBS4, ZZZ3, KANSL3, HSD3B7, USP17L25, PIERCE1, CD63, MRPL55, PPP1R7, CSTF2T, ARL6IP5, RPS19BP1, CRYZL1, RPL14, DPP8, NME3, BAP1,
USP17L2, ECHDC2, MRPL47, ZNF852, CRIP1, MRPL44, CHCHD1, TPRG1, STAM2, WBP1L, GSAP, KRCC1, MPDU1, TCAIM, RABEP1, DELE1, CC2D2A, EPN2, PSMG2, GATD3, USP17L30, PKNOX1, CCPG1, DNASE2B, RWDD4,
ZC3H7A, CCNL1, PLEKHA7, ZFP69, SRBD1, GTF3C5, CHDH, ANKRD49, PTPRM, USP4, FRA10AC1, ANKRD42, SEC14L2, PDXDC1, FAM133B, CFB, TTC14, CUEDC2, HK1, FUZ, HSD17B7, PIGL, SLC25A40, COMMD3, ADHFE1,
BAZ2B, GTF2IRD2, ZCCHC4, SRR, FBXO8, USP17L4, ZCCHC10, TLR3, GEMIN8, IGBP1, TTC21A, BTRC, WDR6, CHURC1, CRAT, GCFC2, CRACDL, KIAA0319L, ITGB6, TUFM, DPCD, SHROOM1, NEK11, EFHC2, SUPV3L1,
FAM227B, SDHB, ARHGEF3, CEP63, POLB, RBM45, PLAT, MYG1, CYB5D1, TMEM62, CYP2R1, TUT1, PRPF39, HSD17B4, MLLT3, FAH, CYP4X1, DENND11, CTBS, GLE1, ENTPD5, ETHE1, RNMT, C2CD5, DENND1B,
LEO1, DNAAF8, FAM241A, CHP1, TMEM116, METTL25, SLC25A35, DDX50, PHOSPHO2, ZFAND4, VIPR2, EFCAB12, CTNND1, METTL15P1, MAN1B1, PYCARD, TMEM232, NICN1, MRPS31, ACP6, ZMYND10, AKAP10, RHBDL2, STXBP3, GK5,
PFKL, FAM120A, SPAG7, ZG16B, LYPD6, PXMP4, COQ5, CDH7, HSPB2, DNAAF1, ACOX2, SPRYD7, ANKRD10, DEGS2, CCDC30, PHC3, APBB2, INTU, TMCO1, EEF2K, SLMAP, AKAP8, ZNF169, USP17L29, PROCR,
SCRN3, RFC1, BCAP29, SGMS1, ZNF221, HBP1, TMEM263, CCDC40, COQ6, USP17L15, CACNA1F, ARL1, ECD, PAK1, RIC8B, BBS5, ANKRD26, GLUD1, FANK1, P2RX4, USP17L26, ZNF726, FAM221B, SMIM22, MOB1B,
LRRFIP2, GRAMD1C, GPALPP1, LPAR6, LEKR1, DIMT1, GSTZ1, CLBA1, PCMTD1, NME5, ASB3, ZNF385A, SPATA6L, LYPLA1, CPT1B, TMEM254, DDX31, TASOR, INTS12, NAT1, RBP4, GTF2IRD2B, PGPEP1, COG7, FOXL2,
LRRC31, COA5, PON2, SLTM, ALG14, IFT43, LYSET, GNG5B, CCDC32, PDXDC2P, CEP290, CLHC1, ESCO1, ACAA1, MCC, CWF19L2, PIK3CB, COQ7, USP17L27, SUDS3, LMX1B, KRABD5, TSC1, PXYLP1, FHIT,
PRPF19, CDK5RAP2, BRAP, FAM162A, TXN2, NCOR1, PCGF6, ANKRD9, DHX32, COX7A1, WDR83, MLST8, DNAJC17, ARRDC1, MFAP1, TRIM14, CYB5D2, MACIR, BRWD1, MRPL30, LIN52, ZNF268, ZNF284, ACTR8, GCC2,
RPL24, RMDN3, PTAR1, UBXN4, THNSL2, PARD3, SPR, MED12L, TCTN1, TMEM205, GCLC, TLK1, DBNDD2, ERLEC1, MAST4, ABCB7, WASHC2C, RNF2, GPD1L, HIGD2B, ZMYND12, ACAD10, NFU1, TRMT10A, JHY,
MTERF1, ACOT4, TYSND1, DENND6B, TIMM23B, CLASP2, GNPTG, RASSF10, CCDC186, PHF7, LRRC56, BLOC1S2, PDHB, RSRC1, IGBP1C, PJVK, GOLGA2, LIPH, TCEA2, GTF2A2, DOC2A, STOML2, TPM1, RPAP2, RBM5,
PEX5L, NPHP3, PIERCE2, TCEAL5, LAMB2, SNRNP35, GSS, DNAH7, STON2, ISCU, ICA1, TCEA1, TRPM7, CCDC12, RANGRF, YIPF1, GOLGA4, ING2, USP17L12, LRGUK, ZNF880, CUL4A, UHRF2, KRTCAP3, IGSF21,
ARMCX5, KCNS3, USP17L17, SUOX, TTC6, SEC24C, ALCAM, TFAM, CPEB3, FLRT3, USP17L10, ACIN1, DNAJC1, TMLHE, TFDP2, QPCTL, ETFDH, PDCD10, ELOF1, HIGD1A, AAAS, FOXP1, USP17L19, INTS6, EIF2B5,
TAPT1, MST1, GOLPH3L, USP17L22, USP17L8, MEGF9, WDR83OS, RAB13, RBM18, SYNE4, EPM2AIP1, GRTP1, POC1B, PPP2R5A, NSUN7, FEZ2, TDRD3, ZNF490, CEP20, SERHL, PARP3, LIMCH1, CCDC25, NDUFA7, SULT1A2,
TMED8, GNA14, TNIK, FGD6, H1-0, SLAIN2, CEP19, FBXW2, KDM4A, CORO2A, PRKACB, EML2, DYNC2LI1, CCDC66, NUDT2, PMM1, BBX, USP17L11, HIGD2A, NDUFA5, ATP7A, SREK1, ORC2, ERCC6, FAM221A,
NIBAN1, USP17L1, RWDD3, MIS18BP1, IMPACT, LIPA, PDE4A, COQ4, ITPRID2, COMMD4, XTBD1, PSMA3, ANKRA2, NPFFR2, NANS, ISY1, TRAPPC8, TEKT3, LTF, RAB3GAP1, MYO5C, IFNGR2, RNF7, THAP4

Set: PMC7403317-41598 2020 69905 MOESM5 ESM.xlsx-3 1-Supplementary Table 3 1 Co-expression Patterns Of Four lncRNAs RNAs Up-Regulated With mRNAs In Luminal A Coefficient Is Correlation Pearson
Study: PMC7403317
